# perinuclear region of cytoplasm

Organism: Xenopus tropicalis
Source: Gene Ontology annotations
Aspect: cellular component
Evidence codes: IBA biological aspect of ancestor; IEA electronic annotation; ISS sequence or structural similarity

Cytoplasm situated near, or occurring around, the nucleus.

Genes annotated directly (1):
- nanos1 (nanos homolog 1): located in, ISS; IEA | is active in, IBA

Genes annotated directly: located in, IEA (109):
aifm1, alox5, ankrd13a, ankrd13b, apba3, apc2, arfgef1, arfgef2, arhgap10, atxn10, bri3, cabp7, calcoco2, caln1, casc3, ccar1, ccnf, cdk5r1, cops5, ctdnep1, cyld, dcun1d3, dgat2, dnaja1, dnaja4,
dnajb6, eif4h, emp2, erbb2, exoc1, exoc3, exoc8, fam168b, fbxw8, fignl1, flrt1, gak, gper1, hif1an, hip1, hip1r, LOC100488183, LOC100489307, LOC613053, map3k4, mapk8ip3, mapkap1, mgat1, mogat2, mtmr9,
mtpn, myo6, myrip, ndor1, neurl1, nmral1, nox4, optn, pdcl3, pdlim4, pick1, pkp1, pld1, plekhf1, prkcd, prkce, prkcg, prkra, pstpip1, ptges, ptk2b, rab24, rad51c, rapgef2, scn5a,
sec16a, sh3rf1, sh3rf3, slc2a10, slc2a12, snap47, sncg, spag9, spast, srfbp1, sting1, stk16, tamalin, tarbp2, th, tlk2, traf4, trappc2, trappc2l, trarg1, trim37, trmt112, tsnax, twf2, ubqln1,
ubqln4, unc45a, unc45b, upf2, usp2, usp20, usp33, ythdc2, zpr1

Genes annotated directly: located in, IEA | is active in, IBA (4):
cherp, rasef, slc2a4, synj1

Genes annotated directly: located in, ISS; IEA (5):
ctif pclaf slc39a9 fmr1 fbxl5

Genes annotated directly: is active in, IBA (25):
- cav1 (caveolin 1)
- cav2 (caveolin 2)
- cobl (cordon-bleu WH2 repeat protein)
- drc5 (dynein regulatory complex subunit 5)
- ehd1 (EH domain containing 1)
- ehd2 (EH domain containing 2)
- ehd3 (EH domain containing 3)
- ehd4 (EH domain containing 4)
- hcrt (hypocretin (orexin) neuropeptide precursor)
- hsp90aa1 (heat shock protein 90kDa alpha family class A member 1)
- hsp90ab1 (heat shock protein 90kDa alpha family class B member 1)
- hsp90b1 (heat shock protein 90kDa beta family member 1)
- LOC101733112 (protein nanos)
- myo16 (myosin XVI)
- nanos2 (C2HC-type zinc finger 2)
- nanos3 (nanos homolog 3)
- ndfip1 (Nedd4 family interacting protein 1)
- ndfip2 (Nedd4 family interacting protein 2)
- pde2a (phosphodiesterase 2A)
- plec (plectin)
- rangap1 (Ran GTPase activating protein 1)
- rnf207 (ring finger protein 207)
- s100a16 (S100 calcium binding protein A16)
- syne2 (spectrin repeat containing, nuclear envelope 2)
- synj2 (synaptojanin 2)

Further genes annotated to more specific terms (6):
osbp, osbp2, osbpl1a, osbpl2, osbpl3, osbpl6

Identifier: GO:0048471
Parent terms: is a cellular anatomical structure; part of cytoplasm
Child terms with annotated genes: perinuclear endoplasmic reticulum (8)
